Organism: Xenopus tropicalis
Source: Alliance of Genome Resources disease annotations
Evidence codes: IEA electronic annotation

Associated genes (1):
- pstpip1 (proline-serine-threonine phosphatase interacting protein 1): implicated via orthology, IEA based on PSTPIP1 (Hsa)

Disease: autoinflammatory syndrome with cytopenia, hyperzincemia, and hypercalprotectinemia
A vitamin metabolic disorder characterized by recurrent infections, hepatosplenomegaly, anemia (unresponsive to iron supplementation) and chronic systemic inflammation in the presence of high plasma concentrations of zinc and calprotectin that has material basis in heterozygous mutation in the PSTPIP1 gene on chromosome 15q24.
Identifier: DOID:0061185
Synonyms: AICZC; hyperzincemia with functional zinc depletion; HZHC syndrome
Parent terms: is a vitamin metabolic disorder; is a autosomal dominant disease; is a Hyperzincemia and Hypercalprotectinemia
